Organism: Homo sapiens
Source: Human Protein Atlas

Genes (51):
NKAP, PSEN1, NOTCH4, ITGB1BP1, MAML3, JAG1, NOTCH2NLB, PSEN2, ADAM17, PSENEN, HEYL, DLL3, DTX3, ADAM10, TP63, NOTCH1, MAML2, NLE1, MIB2, SEL1L, CNTN6, DLL4, GALNT11, DLL1, MESP1,
CHAC1, NOTCH2NLA, APH1A, DTX1, NOTCH2NLC, MESP2, NOTCH3, APP, RITA1, HEY2, NCSTN, NEURL1B, SPEN, APH1B, MIB1, DTX4, RBPJ, CNTN1, NEURL1, DNER, JAG2, DTX2, NOTCH2, POFUT1, HEY1,
MAML1

Gene class: Notch signaling pathway
